Gene set: Hermanski-Pudlak Syndrome
Species: Homo sapiens
Database: Enrichr library DisGeNET
Set type: genes associated with a disease
Resource: https://www.disgenet.org

Genes (50):
- ABCC4 (ATP binding cassette subfamily C member 4 (PEL blood group))
- AP3B1 (adaptor related protein complex 3 subunit beta 1)
- AP3D1 (adaptor related protein complex 3 subunit delta 1)
- BHLHE22 (basic helix-loop-helix family member e22)
- BLOC1S3 (biogenesis of lysosomal organelles complex 1 subunit 3)
- BLOC1S4 (biogenesis of lysosomal organelles complex 1 subunit 4)
- BLOC1S5 (biogenesis of lysosomal organelles complex 1 subunit 5)
- BLOC1S6 (biogenesis of lysosomal organelles complex 1 subunit 6)
- CD1B (CD1b molecule)
- CHI3L1 (chitinase 3 like 1)
- CHM (CHM Rab escort protein)
- DTNBP1 (dystrobrevin binding protein 1)
- ELANE (elastase, neutrophil expressed)
- F2R (coagulation factor II thrombin receptor)
- F2RL3 (F2R like thrombin or trypsin receptor 3)
- FBXW7 (F-box and WD repeat domain containing 7)
- GDI1 (GDP dissociation inhibitor 1)
- HPS1 (HPS1 biogenesis of lysosomal organelles complex 3 subunit 1)
- HPS3 (HPS3 biogenesis of lysosomal organelles complex 2 subunit 1)
- HPS4 (HPS4 biogenesis of lysosomal organelles complex 3 subunit 2)
- HPS5 (HPS5 biogenesis of lysosomal organelles complex 2 subunit 2)
- HPS6 (HPS6 biogenesis of lysosomal organelles complex 2 subunit 3)
- HSPB3 (heat shock protein family B (small) member 3)
- KXD1 (KxDL motif containing 1)
- LGALS3 (galectin 3)
- LYST (lysosomal trafficking regulator)
- MAP1LC3B (microtubule associated protein 1 light chain 3 beta)
- NXF1 (nuclear RNA export factor 1)
- OCA2 (OCA2 melanosomal transmembrane protein)
- P4HB (prolyl 4-hydroxylase subunit beta)
- PADI1 (peptidyl arginine deiminase 1)
- PAWR (pro-apoptotic WT1 regulator)
- PDIA2 (protein disulfide isomerase family A member 2)
- PI4K2A (phosphatidylinositol 4-kinase type 2 alpha)
- PMEL (premelanosome protein)
- PRDX5 (peroxiredoxin 5)
- PWAR4 (Prader Willi/Angelman region RNA 4)
- RAB32 (RAB32, member RAS oncogene family)
- RAB38 (RAB38, member RAS oncogene family)
- RABGGTA (Rab geranylgeranyltransferase subunit alpha)
- RASGRF1 (Ras protein specific guanine nucleotide releasing factor 1)
- SLC35D3 (solute carrier family 35 member D3)
- SLC7A11 (solute carrier family 7 member 11)
- SOS1 (SOS Ras/Rac guanine nucleotide exchange factor 1)
- TFF1 (trefoil factor 1)
- TYR (tyrosinase)
- TYRP1 (tyrosinase related protein 1)
- VPS33A (VPS33A core subunit of CORVET and HOPS complexes)
- VPS39 (VPS39 subunit of HOPS complex)
- VWF (von Willebrand factor)
